Organism: Candida dubliniensis CD36
Source: Gene Ontology annotations
Aspect: molecular function
Evidence codes: IEA electronic annotation

Genes annotated directly (1):
- ZRT2 (low-affinity Zn(2+) transporter): enables, IEA

GO term: high-affinity zinc transmembrane transporter activity
Enables the transfer of zinc ions (Zn2+) from one side of a membrane to the other, probably powered by proton motive force. In high-affinity transport the transporter is able to bind the solute even if it is only present at very low concentrations.
Identifier: GO:0000006
Synonyms: high affinity zinc uptake transmembrane transporter activity
Parent terms: is a zinc ion transmembrane transporter activity
